PMC10103953-media-10.xlsx-fibroblasts Down-Gene
Homo sapiens, Enrichr library Rummagene signatures

Study: PMC10103953
Set type: gene sets mined from supplementary tables of open-access papers
Resource: https://rummagene.com/

Labelled down (120):
PPP1R15A INHBA SPEN CCNL1 COL14A1 SYNE1 MT-CO1 TP53BP2 RBM25 MACF1 RIOK3 ABL2 MT-ND1 MARCHF7 FAT1 ANKRD12 ARL4C HP1BP3 BACH1 LUC7L3 MT-ATP6 COL12A1 DDX3X TRIP12 ZFC3H1
EPC1 MT-ND5 SLC4A7 WDR43 RIF1 CD109 SFRP2 EMP1 MT-ND4L COL1A1 SPAG9 TPM4 MAFB IL6ST ARHGAP21 SKIL DDX5 HNRNPAB RASSF8 WAC PABPC1 FUS PPP1R10 ANKLE2 PSAP
VMP1 HSP90AB3P GPATCH2L NUCLEOLIN INO80D RNF19A KLF6 CCDC80 MAP4K4 PABPC3 ELL2 HSP90AB1 PRRC2C ABCA1 TPR DDX24 OSBPL8 RPS20 PRP4K IL1R1 ZNF267 CLU SRRM2 WWTR1 PNPLA8
FNBP4 ATP13A3 GOLGA4 NRIP1 MT-ND2 KMT2A CHMP4BP1 DDX6 PEAK1 ZFAND5 BCLAF1 NUFIP2 FEM1C RBM39 SMC5 IPO7 SACS CHMP4B FRMD6 PLK2 PLCG2 REL MT-CYB CHD1 MT-ND4
KIAA1217 DST APLP2 ZBTB21 CYLD GOLGB1 ASH1L GLS BPTF TBX3 HNRNPU KIF1B POSTN ARID4B SETD2 HIVEP1 ZNF207 ARID5B MT-CO3 MT-ATP8
